Organism: Macaca mulatta
Source: Gene Ontology annotations
Aspect: biological process
Evidence codes: IBA biological aspect of ancestor; IEA electronic annotation

Genes annotated directly: involved in, IBA (4):
LOC716070, KASH5, RNF212, MEI4

Genes annotated directly: involved in, IBA; IEA (7):
TERB1 IHO1 TERB2 C7H14orf39 PSMC3IP RNF212B MAJIN

Genes annotated directly: involved in, IEA (6):
FBXO47, MEIOB, SIRT7, SPATA22, SYCP1, TEX15

Further genes annotated to more specific terms (15):
BAG6, C1H1orf146, FARSA, HORMAD1, HORMAD2, LOC703593, MEIOC, MSH5, SHOC1, SYCE1, SYCE1L, SYCE3, TEX11, TEX12, TRIP13

GO term: homologous chromosome pairing at meiosis
The meiotic cell cycle process where side by side pairing and physical juxtaposition of homologous chromosomes is created during meiotic prophase. Homologous chromosome pairing begins when the chromosome arms begin to pair from the clustered telomeres and ends when synaptonemal complex or linear element assembly is complete.
Identifier: GO:0007129
Parent terms: is a chromosome organization involved in meiotic cell cycle; part of homologous chromosome segregation
Child terms with annotated genes: synaptonemal complex assembly (17); chiasma assembly (3)
